Term: hepatoma cell
Species: Mus musculus
Database: TISSUES (Jensen lab), knowledge channel; confidence from 1 to 5
Description: Primary carcinoma of the liver cells. It ranges from a well-differentiated tumour difficult to distinguish from normal hepatocytes to a poorly differentiated neoplasm. The cells may be uniform or markedly pleomorphic or may form giant cells. Several classification schemes have been suggested. Hepatocellular carcinoma is very rare in the united states and western europe, but it is one of the most common cancers in eastern asia and sub-saharan africa. The cases are preponderantly male and, racially, whites have the lowest rates.
Identifier: BTO:0000608
Parent terms: is a liver cancer cell; is a adenocarcinoma cell
Aspect: BrendaTissueOBO

Genes annotated directly: confidence 4, UniProtKB-RC (4):
- Acer2 (alkaline ceramidase 2)
- Dlat (dihydrolipoamide S-acetyltransferase)
- Entpd2 (ectonucleoside triphosphate diphosphohydrolase 2)
- Hdac10 (histone deacetylase 10)
